# cyclin-dependent protein serine/threonine kinase activity

Organism: Drosophila melanogaster
Source: Gene Ontology annotations
Aspect: molecular function
Evidence codes: IBA biological aspect of ancestor; IDA direct assay; IEA electronic annotation; IGI genetic interaction; IMP mutant phenotype; ISS sequence or structural similarity; NAS non-traceable author statement

Cyclin-dependent catalysis of the reactions: ATP + protein serine = ADP + protein serine phosphate, and ATP + protein threonine = ADP + protein threonine phosphate.

Genes annotated directly (13):
- CG6800 (uncharacterized protein): enables, NAS PMID:10889219; IEA
- Cdk7 (Cyclin-dependent kinase 7): enables, IDA PMID:11447116; IEA; IBA
- Eip63E (Ecdysone-induced protein 63E): enables, IMP PMID:10772789; IDA (part of positive regulation of canonical Wnt signaling pathway; has input arr) PMID:20059949; IEA; IBA; 1 more
- Cdk8 (Cyclin-dependent kinase 8): enables, IEA; ISS; IBA
- Cdk9 (Cyclin-dependent kinase 9): enables, IDA PMID:9593731; ISS; IBA
- Cdc2rk (Cdc2-related kinase): enables, IEA; ISS PMID:8188624
- CG7236 (uncharacterized protein): enables, IEA; ISS
- Cdk1 (Cyclin-dependent kinase 1): enables, IGI with SGD:S000000364 PMID:2120045; IEA; IBA; ISS PMID:2120045
- Pitslre (pitslre): enables, IEA; ISS
- Cdk4 (Cyclin-dependent kinase 4): enables, IEA; IBA; ISS PMID:8930898
- Cdk5 (Cyclin-dependent kinase 5): enables, IDA PMID:10837225; IEA; IBA; ISS PMID:7805863
- Cdk12 (Cyclin-dependent kinase 12): enables, IEA; ISS
- Cdk2 (Cyclin-dependent kinase 2): enables, IEA; IBA; ISS PMID:2120045

Complexes and other annotated entities (3):
- CKM complex: enables, NAS PMID:17290221
- Cyclin K-CDK12 complex: enables, IDA PMID:20952539
- Positive transcription elongation factor B complex: enables, IDA PMID:9593731

Identifier: GO:0004693
Synonyms: CDK activity; CDK, catalytic subunit activity; cyclin-dependent protein kinase, intrinsic catalyst activity
Parent terms: is a protein serine/threonine kinase activity; is a cyclin-dependent protein kinase activity
